Organism: Homo sapiens
Source: Enrichr library PheWeb 2019
Set type: genes mapped to variants associated with a trait
Resource: http://pheweb.sph.umich.edu/

Genes (17):
- SPATA6L (spermatogenesis associated 6 like)
- SLC1A1 (solute carrier family 1 member 1)
- TAF1D (TATA-box binding protein associated factor, RNA polymerase I subunit D)
- PRKCG (protein kinase C gamma)
- SAMD5 (sterile alpha motif domain containing 5)
- CNR1 (cannabinoid receptor 1)
- SLC10A2 (solute carrier family 10 member 2)
- TEAD1 (TEA domain transcription factor 1)
- BKGD (beta-keto-L-gulonate decarboxylase)
- PCSK2 (proprotein convertase subtilisin/kexin type 2)
- HTR1F (5-hydroxytryptamine receptor 1F)
- CAVIN4 (caveolae associated protein 4)
- MAGEB16 (MAGE family member B16)
- GRM7 (glutamate metabotropic receptor 7)
- FGFBP3 (fibroblast growth factor binding protein 3)
- DAPL1 (death associated protein like 1)
- CCZ1B (CCZ1B vacuolar protein trafficking and biogenesis associated)

Gene set: Benign neoplasm of lip, oral cavity, and pharynx
